# tubulin deacetylation

Organism: Danio rerio
Source: Gene Ontology annotations
Aspect: biological process
Evidence codes: ISS sequence or structural similarity

The removal of an acetyl group from tubulin. An acetyl group is CH3CO-, derived from acetic [ethanoic] acid.

Genes annotated directly (1):
- sirt2 (sirtuin 2 (silent mating type information regulation 2, homolog) 2 (S. cerevisiae)): involved in, ISS

Identifier: GO:0090042
Parent terms: is a protein deacetylation
